Set: methazolamide CTD 00006289
Species: Homo sapiens
Database: Enrichr library DSigDB
Set type: genes related to a drug: targets, kinase assay hits, perturbation signatures and literature links
Resource: http://tanlab.ucdenver.edu/DSigDB/DSigDBv1.0/

Genes (13):
ABCB1 CA1 CA2 CA3 CLU CRHBP CRHR2 DRD3 EHMT2 GAL GAP43 RET TIMP1
